Organism: Mus musculus
Source: MSigDB 2026.2.Mm, BioCarta pathways

Members (14):
- Il7 (interleukin 7)
- Epo (erythropoietin)
- Cd4 (CD4 antigen)
- Cd8a (CD8 subunit alpha)
- Il2 (interleukin 2)
- Csf3 (colony stimulating factor 3 (granulocyte))
- Il9 (interleukin 9)
- Il4 (interleukin 4)
- Il11 (interleukin 11)
- Csf2 (colony stimulating factor 2 (granulocyte-macrophage))
- Il5 (interleukin 5)
- Il3 (interleukin 3)
- Il6 (interleukin 6)
- Csf1 (colony stimulating factor 1 (macrophage))

Gene list: BIOCARTA_STEM_PATHWAY
Regulation of hematopoiesis by cytokines. The process of hematopoesis is regulated by various cytokines. The combination of cytokines stimulates the proliferation and/or differentiation of the various hematopoietic cell types. Bone marrow stromal cells are the major source of hematopoietic cytokines in the non-infecteous state. In the presence of infection, cytokines produced by activated macrophages and TH cells induce hematopoietic activity. The induction by cytokines results in rapid expansion of the population of white blood cells to fight infection. The specific cytokines that affect a step of cell differentiation are placed adjacent to the arrow representing that step. Lines with '?' indicate likely, but still hypothetical pathways.
